IL socket cell
Caenorhabditis elegans, Alliance of Genome Resources curated wild-type expression

inner labial socket cell.

Identifier: WBbt:0008418
Parent terms: is a socket cell
Child terms with annotated genes: ILsoVR (11); ILsoVL (12); ILsoR (12); ILsoL (12); ILsoDR (11); ILsoDL (12)

Genes expressed here (3):
- adt-2 (A disintegrin and metalloproteinase with thrombospondin motifs adt-2;Peptidase M12B domain-containing protein): (Nematoda Life Stage, in situ reporter) PMID:21256840
- argk-1 (arginine kinase): (Nematoda Life Stage, in situ reporter) PMID:26923601
- top-1 (DNA topoisomerase 1): (Nematoda Life Stage, in situ reporter) PMID:22452997

Further genes annotated to more specific terms (13):
dpy-31, ets-4, gsp-4, inx-12, inx-13, inx-5, inx-8, itx-1, lev-8, npr-10, pnc-1, ptr-10, wrt-6
